Organism: Homo sapiens
Source: ENCODE eCLIP, as collected in the RBP Gene Set Collection v1.0 (part 1 of 2)
Content: genes whose RNA carries reproducible eCLIP peaks of the protein in the named cell line

Bound RNAs (4910):
AAAS, AACSP1, AAK1, AAMP, AARS1, AARS2, AARSD1, AATF, ABCA11P, ABCA2, ABCA7, ABCB10, ABCB6, ABCB8, ABCC1, ABCC4, ABCC5, ABCD4, ABCE1, ABCF1, ABCF2, ABCF2-H2BK1, ABCF3, ABHD11, ABHD12,
ABHD14A-ACY1, ABHD16A, ABHD17A, ABHD18, ABHD2, ABHD3, ABHD5, ABI1, ABL1, ABL2, ABT1, ACAA1, ACACA, ACAD9, ACADM, ACADSB, ACADVL, ACAP3, ACAT2, ACBD3, ACBD4, ACCS, ACER3, ACIN1, ACLY,
ACO2, ACP1, ACP2, ACRBP, ACSM3, ACSS2, ACTB, ACTG1, ACTG1P17, ACTL6A, ACTN1, ACTN4, ACTR1B, ACTR3B, ACTR3C, ACTR5, ACVR2B, ACY1, ADAM15, ADAM17, ADAM8, ADAM9, ADAMTS14, ADAMTSL4, ADAMTSL5,
ADAR, ADAT2, ADAT3, ADCY3, ADCY7, ADD1, ADD2, ADD3, ADGRE5, ADGRL1, ADGRV1, ADIPOR1, ADIRF, ADISSP, ADK, ADNP, ADPGK, ADPRS, ADRM1, ADSL, ADSS2, AFDN, AFF1, AFF4, AFG2A,
AFG2B, AFG3L1P, AFG3L2, AFMID, AFTPH, AGAP3, AGAP6, AGK, AGO1, AGO2, AGO3, AGO4, AGPAT1, AGPAT2, AGPAT3, AGPAT4, AGRN, AGTRAP, AHCTF1, AHCY, AHCYL1, AHDC1, AHNAK, AHSA2P, AIFM1,
AIFM2, AIMP1, AIP, AJM1, AK2, AK3, AKAP1, AKAP10, AKAP11, AKAP17A, AKAP8, AKAP8L, AKAP9, AKNA, AKNAD1, AKR1A1, AKR7A2, AKT1, AKT1S1, AKT2, ALAS1, ALAS2, ALDH1A2, ALDH1B1, ALDH1L2,
ALDH2, ALDH4A1, ALDOA, ALDOC, ALG12, ALG2, ALG3, ALG5, ALG6, ALKBH3, ALKBH5, ALKBH6, ALOX5, ALYREF, AMBRA1, AMD1, AMDHD2, AMFR, AMHR2, AMPD2, AMPD3, AMT, ANAPC16, ANAPC2, ANAPC4,
ANAPC5, ANK1, ANKFY1, ANKHD1, ANKHD1-EIF4EBP3, ANKLE2, ANKMY1, ANKMY2, ANKRD10, ANKRD11, ANKRD13C, ANKRD13D, ANKRD17, ANKRD27, ANKRD36, ANKRD36C, ANKRD42-DT, ANKRD52, ANKRD9, ANKS3, ANKS6, ANKZF1, ANLN, ANO10, ANO8,
ANO9, ANP32A, ANP32B, ANTXR2, ANXA1, ANXA11, ANXA2, ANXA6, ANXA7, AP1B1, AP1G1, AP1G2, AP1M1, AP1S1, AP2A1, AP2A2, AP2B1, AP2M1, AP3D1, AP3M1, AP5Z1, APBA2, APBB3, APEX2, API5,
APLP2, APRT, APTX, AQR, ARAF, ARAP1, ARAP3, ARF1, ARF5, ARFGAP1, ARFGAP2, ARFGEF2, ARFIP2, ARFRP1, ARHGAP11A, ARHGAP11A-SCG5, ARHGAP11B, ARHGAP12, ARHGAP17, ARHGAP19, ARHGAP19-SLIT1, ARHGAP21, ARHGAP33, ARHGAP4, ARHGAP45,
ARHGDIA, ARHGEF1, ARHGEF12, ARHGEF18, ARHGEF19, ARHGEF2, ARHGEF25, ARID1A, ARID1B, ARID3A, ARID4B, ARIH1, ARIH2, ARL10, ARL16, ARL2, ARL2-SNX15, ARL4A, ARL5A, ARL6IP1, ARL6IP4, ARL8A, ARL8B, ARMC6, ARMH4,
ARNT, ARPC1B, ARPC2, ARPC3, ARPC4, ARPC4-TTLL3, ARPC5, ARPC5L, ARRB1, ARRDC1, ARRDC1-AS1, ARRDC3, ARRDC4, ARVCF, ASAP1, ASAP2, ASAP3, ASB1, ASB16-AS1, ASB3, ASB6, ASH1L, ASH2L, ASIC3, ASIC4,
ASL, ASNS, ASXL1, ATAD2, ATAD2B, ATAD3A, ATAD3B, ATF2, ATF4, ATF6, ATF6B, ATF7, ATF7-NPFF, ATF7IP2, ATG16L2, ATG2A, ATG4B, ATG4D, ATG9A, ATIC, ATL2, ATL3, ATN1, ATOSB, ATP11A,
ATP11B, ATP13A1, ATP13A3, ATP1A1, ATP1B3, ATP2A2, ATP2A3, ATP2B4, ATP2C1, ATP5F1A, ATP5F1B, ATP5F1C, ATP5F1D, ATP5MC1, ATP5MC2, ATP5MC3, ATP5ME, ATP5MF, ATP5MF-PTCD1, ATP5MG, ATP5MJ, ATP5MK, ATP5PD, ATP5PF, ATP5PO,
ATP6AP1, ATP6V0A1, ATP6V0A2, ATP6V0B, ATP6V0C, ATP6V1B2, ATP6V1E1, ATP6V1G1, ATP6V1G2-DDX39B, ATP8B2, ATP8B3, ATR, ATXN2, ATXN2L, ATXN7, ATXN7L2, ATXN7L3, AUP1, AURKA, AURKB, AXIN1, AZIN1, B2M, B3GALT1-AS1, B3GAT3,
B4GALNT1, B4GALNT4, B4GALT2, B4GALT3, B4GALT7, BABAM1, BAG1, BAG3, BAG4, BAG6, BAGE2, BAHCC1, BAHD1, BAIAP2L1, BAK1, BANF1, BANP, BAP1, BAX, BAZ1B, BAZ2A, BBC3, BBLN, BBS4, BCAP31,
BCAT1, BCAT2, BCKDHA, BCKDK, BCL2L1, BCL2L12, BCL2L2, BCL2L2-PABPN1, BCL7A, BCL7B, BCL9L, BCLAF1, BCOR, BCORL1, BCR, BCS1L, BDP1, BET1L, BEX4, BHLHE40, BICD2, BICRA, BID, BIRC5, BIRC6,
BIVM, BIVM-ERCC5, BLCAP, BLM, BLOC1S1, BLOC1S5-TXNDC5, BLTP2, BLTP3A, BLVRA, BLVRB, BMP1, BMP2K, BMS1, BNIP3, BOLA3-DT, BOP1, BORCS5, BRAT1, BRCA1, BRCC3, BRD1, BRD2, BRD3, BRD4, BRD8,
BRD9, BRF1, BRF2, BRIX1, BRPF1, BRWD1, BRWD3, BSCL2, BSDC1, BSG, BST2, BTAF1, BTBD2, BTF3, BTG1, BTG2, BTN2A1, BTNL9, BUB1, BUB1B, BUB3, BUD13, BUD23, BUD31, BYSL,
BZW1, BZW2, C10orf95-AS1, C11orf24, C11orf98, C12orf43, C12orf57, C15orf40, C19orf47, C19orf48P, C19orf81, C1GALT1, C1orf159, C1orf174, C1orf216, C1orf35, C1orf52, C1QBP, C21orf58, C22orf39, C2CD2L, C2orf42, C3, C6orf62, C6orf89,
C8orf33, C8orf76, C9orf78, CA11, CA8, CABIN1, CACTIN, CAD, CALCOCO1, CALCOCO2, CALM1, CALM2, CALM3, CALR, CALU, CAMK2G, CAMKK1, CAMKK2, CAMSAP1, CAMSAP1-DT, CAND1, CAND2, CANX, CAP1, CAPN1,
CAPN10, CAPN15, CAPN2, CAPN7, CAPNS1, CAPRIN1, CAPZA1, CAPZA2, CAPZB, CARD8, CARD8-AS1, CARD9, CARHSP1, CARM1, CARS1, CARS2, CASC3, CASKIN1, CASP2, CASP8AP2, CASS4, CAST, CAT, CAV2, CBARP,
CBFA2T2, CBFA2T3, CBLL1, CBR4, CBS, CBX3, CBX4, CBX5, CBX6, CBX8, CC2D1A, CC2D1B, CCAR1, CCAR2, CCDC106, CCDC12, CCDC136, CCDC137, CCDC144NL, CCDC163, CCDC174, CCDC180, CCDC22, CCDC25, CCDC26,
CCDC32, CCDC47, CCDC57, CCDC61, CCDC66, CCDC71, CCDC88C, CCDC9, CCDC93, CCHCR1, CCM2, CCNA2, CCNB1, CCNB1IP1, CCNB2, CCND2, CCND3, CCNDBP1, CCNF, CCNG1, CCNH, CCNK, CCNL1, CCNL2, CCNT2,
CCNY, CCPG1, CCS, CCSAP, CCT2, CCT3, CCT4, CCT5, CCT6A, CCT6A2P, CCT7, CCT8, CD151, CD164, CD2AP, CD46, CD53, CD55, CD58, CD59, CD63, CD69, CD81, CDAN1, CDC123,
CDC14A, CDC16, CDC20, CDC25A, CDC25B, CDC25C, CDC27, CDC34, CDC37, CDC42, CDC42BPA, CDC42BPB, CDC42BPG, CDC42SE1, CDC45, CDC5L, CDC6, CDCA2, CDCA3, CDCA5, CDCA7, CDCA8, CDCP1, CDH24, CDHR1,
CDK1, CDK10, CDK11A, CDK11B, CDK12, CDK13, CDK16, CDK17, CDK2, CDK2AP2, CDK5RAP1, CDK5RAP2, CDK5RAP3, CDK9, CDKAL1, CDKN1B, CDKN2AIP, CDT1, CDV3, CDYL, CELF1, CELSR2, CELSR3, CENATAC, CENPA,
CENPC, CENPE, CENPF, CENPI, CENPL, CENPM, CENPN, CENPO, CENPT, CENPU, CENPX, CEP104, CEP131, CEP152, CEP192, CEP250, CEP295, CEP350, CEP43, CEP72, CEP85, CEP95, CERCAM, CERS2, CERS4,
CERT1, CES2, CFAP119, CFAP298, CFAP298-TCP10L, CFL1, CFLAR, CHAC1, CHAF1A, CHAF1B, CHASERR, CHCHD1, CHCHD10, CHCHD2, CHD1, CHD1L, CHD2, CHD3, CHD4, CHD6, CHD8, CHD9, CHEK1, CHEK2, CHERP,
CHFR, CHID1, CHKA, CHKB, CHKB-CPT1B, CHMP1A, CHMP5, CHMP7, CHORDC1, CHPF2, CHTF18, CHTOP, CIAO1, CIAO2A, CIAO2B, CIAO3, CIAPIN1, CIB1, CIC, CIP2A, CIRBP, CIRSR, CISD1, CISD3, CISH,
CIT, CITED2, CIZ1, CKAP2, CKAP5, CKB, CKS2, CLASP1, CLASRP, CLCC1, CLCN2, CLCN6, CLCN7, CLDN15, CLEC18B, CLEC3B, CLIC1, CLINT1, CLIP1, CLIP2, CLK1, CLK2, CLK3, CLK4, CLN3,
CLNS1A, CLPTM1, CLPTM1L, CLSPN, CLSTN1, CLSTN3, CLTC, CLUH, CMBL, CMC1, CMIP, CMTR1, CNBP, CNN2, CNNM3, CNOT1, CNOT10, CNOT11, CNOT12, CNOT3, CNOT6, CNOT8, CNOT9, CNP, CNPPD1,
CNPY2, CNPY3, CNST, CNTNAP1, CNTRL, CNTROB, COA1, COA7, COASY, COCH, COG1, COG2, COG3, COG4, COG5, COG7, COIL, COL18A1, COLGALT1, COMMD3, COMMD3-BMI1, COMMD7, COMT, COMTD1, COPA,
COPB1, COPB2, COPE, COPG1, COPS2, COPS6, COPS7B, COPZ1, COQ10A, COQ3, COQ4, COQ5, COQ8A, COQ8B, COQ9, CORO1B, CORO1C, CORO7, CORO7-PAM16, COTL1, COX4I1, COX5A, COX5B, COX6A1, COX7A2,
COX7B, COX8A, COXFA4, CPAP, CPEB1, CPED1, CPNE1, CPNE3, CPNE7, CPOX, CPSF4, CPSF7, CR1L, CRACR2B, CRAMP1, CRBN, CRCP, CREB1, CREB3L2, CREB3L4, CREBBP, CREG1, CRELD1, CRKL, CRNDE,
CROCCP2, CRTC2, CRTC3, CRY2, CS, CSAD, CSAG1, CSDE1, CSE1L, CSF1, CSKMT, CSMD1, CSNK1A1, CSNK1D, CSNK1E, CSNK1G1, CSNK1G2, CSNK2A1, CSNK2A2, CSNK2B, CSRNP1, CSTB, CTBP1, CTCF, CTCFL,
CTDNEP1, CTDSP1, CTDSP2, CTDSPL, CTNNA1, CTNNB1, CTNNBIP1, CTNND1, CTPS1, CTR9, CTSA, CTSB, CTSC, CTSD, CTSH, CTSZ, CTTN, CTU2, CUL1, CUL7, CUL9, CUTA, CUTALP, CUX1, CWC15,
CWC22, CXXC1, CXXC5, CYB561, CYB5R1, CYBA, CYBC1, CYBRD1, CYC1, CYCS, CYFIP1, CYP4F32P, CYP51A1, CYREN, CYRIB, CYTH1, CYTH2, CZIB, D2HGDH, DAGLB, DAP3, DAPK1, DAPK3, DARS2, DAXX,
DAZAP1, DAZAP2, DBF4, DBN1, DCAF15, DCAF5, DCAF6, DCAF7, DCAF8, DCAKD, DCBLD2, DCHS2, DCP1A, DCP2, DCTN1, DCTN2, DCTN4, DCTN5, DCUN1D4, DCXR, DDA1, DDAH2, DDB1, DDB2, DDHD2,
DDI2, DDIT3, DDIT4, DDOST, DDR1, DDRGK1, DDX1, DDX11, DDX12B, DDX12P, DDX17, DDX18, DDX19A, DDX20, DDX21, DDX23, DDX24, DDX27, DDX31, DDX39A, DDX39B, DDX3X, DDX41, DDX42, DDX46,
DDX5, DDX51, DDX52, DDX54, DDX55, DDX56, DDX6, DEAF1, DECR2, DEDD, DEDD2, DEF6, DEF8, DEK, DELE1, DENND4B, DENND5A, DERL1, DESI1, DESI2, DFFA, DGCR2, DGCR6L, DGCR8, DGKA,
DGKD, DGKQ, DGKZ, DGUOK, DHCR24, DHCR7, DHDDS, DHPS, DHRS11, DHRS13, DHRS2, DHRS3, DHX15, DHX30, DHX33, DHX34, DHX35, DHX36, DHX37, DHX38, DHX9, DIAPH1, DIDO1, DIP2A, DIS3,
DKC1, DLAT, DLD, DLG1, DLG4, DLG5, DLGAP1-AS2, DLGAP4, DLGAP5, DLK1, DLST, DM1-AS, DMAP1, DMPK, DMTF1, DMTN, DMWD, DMXL1, DNAAF3-AS1, DNAAF4-CCPG1, DNAAF5, DNAAF9, DNAJA2, DNAJA3, DNAJB1,
DNAJB11, DNAJB14, DNAJB6, DNAJC10, DNAJC11, DNAJC2, DNAJC21, DNAJC4, DNAJC5, DNAJC6, DNAJC7, DNAJC8, DNAJC9, DNHD1, DNM1, DNM1L, DNM2, DNMT1, DNMT3B, DNPH1, DNTTIP1, DOCK11, DOCK2, DOCK6, DOCK8,
DOK1, DOK4, DOLPP1, DONSON, DOT1L, DPAGT1, DPF2, DPH1, DPH5-DT, DPH7, DPM2, DPP7, DPP9, DPY19L1P1, DPY19L3, DPY30, DRAM2, DRAP1, DRC4, DRC8, DROSHA, DSG2, DSTYK, DTL, DTWD1,
DTX2, DTX2P1, DTX2P1-UPK3BP1-PMS2P11, DUS1L, DUS2, DUS3L, DUSP1, DUSP7, DUT, DVL1, DVL2, DVL3, DXO, DYNC1H1, DYNC1LI2, DYNC2I1, DYNC2I2, DYNLL1, DYNLL2, DYRK1A, DYRK1B, DYRK3, E2F1, E2F2, E2F3,
E2F4, E2F6, E2F8, E4F1, EAPP, EBNA1BP2, EBP, ECD, ECH1, ECHS1, ECI1, ECI2, ECPAS, EDC4, EDEM1, EDEM2, EDF1, EDRF1, EED, EEF1A1, EEF1AKMT2, EEF1B2, EEF1D, EEF1E1, EEF1E1-BLOC1S5,
EEF1G, EEF2, EEF2K, EEFSEC, EEIG1, EEIG2, EFCAB13, EFNA3, EFNA4-EFNA3, EFTUD2, EGFL7, EGFL8, EGLN2, EGLN3, EGR1, EHBP1L1, EHD1, EHD2, EHMT1, EHMT2, EI24, EIF1, EIF1AD, EIF1B, EIF2AK1,
EIF2B1, EIF2B3, EIF2B4, EIF2B5, EIF2D, EIF2S1, EIF2S2, EIF2S3, EIF3A, EIF3B, EIF3D, EIF3F, EIF3G, EIF3H, EIF3J, EIF3K, EIF3L, EIF3M, EIF4A1, EIF4A2, EIF4A3, EIF4B, EIF4G1, EIF4G2, EIF4G3,
EIF4H, EIF5, EIF5A, EIF5B, EIF6, EIPR1, ELAC2, ELAVL1, ELF1, ELF2, ELF4, ELK1, ELL, ELL2, ELMOD3, ELOA, ELOF1, ELOVL5, ELOVL6, ELP1, ELP2, ELP6, EMC1, EMC10, EMC3,
EMC8, EMD, EML2, EML3, EML4, EMP3, EMSY, ENDOG, ENGASE, ENO1, ENO2, ENOSF1, ENPP3, ENSA, ENTPD4, ENTPD6, ENTR1, EOLA2, EP300, EP400, EP400P1, EPB41, EPB41L4A-AS1, EPC1, EPC2,
EPCAM, EPHB4, EPHX2, EPIC1, EPN1, EPOR, EPRS1, EPS15, ERAL1, ERBIN, ERCC1, ERCC2, ERCC3, ERCC5, ERF, ERGIC3, ERI3, ERLIN1, ERLIN2, ERMAP, ERO1B, ERP29, ERV3-1, ESCO2, ESPL1,
ESPN, ESRRA, ESRRB, ESS2, ESYT1, ESYT2, ETF1, ETFB, ETV3, EWSR1, EXO1, EXOC3, EXOC3L2, EXOC4, EXOC7, EXOSC10, EXOSC2, EXOSC4, EXOSC7, EXOSC8, EXT2, EYA3, EZH1, EZH2, EZR,
F11R, FAAP100, FADS1, FADS2, FADS3, FAF1, FAF2, FAH, FAM110A, FAM117A, FAM120A, FAM133B, FAM135A, FAM13A, FAM13B, FAM157D, FAM168B, FAM178B, FAM193A, FAM193B, FAM199X, FAM20B, FAM219B, FAM32A, FAM3A,
FAM50A, FAM53C, FAM76B, FAM78A, FAM91A1, FAM95A, FAN1, FANCA, FANCD2, FANCE, FANCG, FANCI, FANCL, FAR1, FARP2, FARSA, FASN, FASTK, FASTKD4, FAU, FAXDC2, FBF1, FBH1, FBL, FBRS,
FBRSL1, FBXL12, FBXL19, FBXO11, FBXO17, FBXO3, FBXO31, FBXO42, FBXO44, FBXO7, FBXO9, FBXW2, FBXW5, FCGR2A, FCGR2C, FCHO1, FCHSD1, FCSK, FDFT1, FDPS, FDXR, FECH, FEN1, FERMT3, FGFR3,
FGFR4, FH, FHIP1B, FHIP2A, FHIP2B, FHL2, FHL3, FHOD1, FIGNL1, FIP1L1, FIRRE, FIRRM, FKBP11, FKBP15, FKBP2, FKBP5, FKBP8, FLAD1, FLCN, FLII, FLNA, FLNC, FLOT1, FLOT2, FMC1-LUC7L2,
FMNL1, FMNL3, FNBP4, FNDC3B, FNIP1, FOSL1, FOXK1, FOXK2, FOXL2NB, FOXM1, FOXP4, FOXRED1, FPGS, FRMD8, FRRS1, FSAF1, FSCN1, FTL, FTSJ1, FUBP1, FUBP3, FURIN, FUS, FXR1, FXR2,
FXYD5, FYB1, FYCO1, FZD5, FZR1, G3BP1, G3BP2, G6PC3, G6PD, GAB2, GAB3, GABARAPL2, GABBR1, GABPB1-AS1, GABRE, GAD1, GADD45A, GAK, GALE, GALM, GALNT11, GALNT12, GALNT2, GALNT5, GALT,
GAMT, GANAB, GAPDH, GAPVD1, GAR1, GARRE1, GARS1, GARS1-DT, GART, GAS2L1, GAS5, GAS6, GATA1, GATA2, GATA2-AS1, GATAD1, GATAD2A, GATD1, GBA2, GBF1, GCAT, GCC2, GCDH, GCLM, GCN1,
GDF15, GDI1, GEMIN5, GET1, GET1-SH3BGR, GET3, GET4, GFI1B, GFOD3P, GFPT1, GFUS, GGA1, GGA2, GGA3, GGCX, GGT7, GHITM, GID4, GIGYF1, GIGYF2, GINS2, GIPR, GIT1, GK5, GLB1,
GLG1, GLO1, GLOD4, GLUL, GLYCTK, GLYR1, GMEB2, GMFG, GMIP, GMNN, GMPPA, GMPR, GNAI2, GNAS, GNB1, GNB1L, GNB2, GNL1, GNL2, GNL3, GNL3L, GOLGA1, GOLGA2, GOLGA3, GOLGA4,
GOLGA7, GOLPH3, GOPC, GORASP1, GORASP2, GOSR1, GOSR2, GOT2, GP1BB, GP6-AS1, GPAA1, GPAM, GPANK1, GPAT4, GPATCH1, GPATCH2L, GPBP1, GPBP1L1, GPCPD1, GPI, GPKOW, GPN2, GPR107, GPS1, GPS2,
GPSM1, GPSM3, GPX4, GRAMD1A, GRAMD4, GRAP2, GRB2, GRHL1, GRHPR, GRIN2D, GRINA, GRIPAP1, GRK2, GRK6, GRN, GRPEL1, GRPEL2, GSE1, GSK3A, GSPT1, GSR, GSS, GSTK1, GSTM4, GSTO1,
GSTP1, GTF2A1, GTF2H4, GTF2I, GTF2IRD1, GTF3A, GTF3C1, GTF3C2, GTF3C2-AS2, GTF3C4, GTF3C5, GTPBP1, GTPBP2, GTPBP3, GTPBP4, GTPBP6, GTSF1, GUCD1, GUF1, GUK1, GUSB, GUSBP11, GUSBP18, GYPC, GYS1,
H2AC7, H2AZ1, H2AZ2, H2BC11, H2BC15, H2BC4, H3-3A, H3-3B, H4C8, HACD3, HACE1, HADHA, HADHB, HAPSTR1, HARS2, HAT1, HAUS3, HAUS4, HAUS5, HAUS6, HAUS7, HAUS8, HAX1, HBBP1, HBD,
HBE1, HBG1, HBG2, HBP1, HBS1L, HCFC1, HCFC1R1, HCG27, HDAC1, HDAC10, HDAC3, HDAC5, HDAC6, HDAC7, HDDC2, HDGF, HDHD3, HDHD5, HDLBP, HEATR1, HEATR6, HECTD1, HECTD4, HEIH, HELZ,
HEMGN, HEMK1, HEPH, HERC1, HERC2, HERC2P3, HERPUD1, HES1, HES6, HEXA, HEXD, HGS, HHEX, HIGD1A, HIGD2A, HIKESHI, HINFP, HINT1, HIP1R, HIPK1, HIPK2, HIPK3, HIRA, HJURP, HK1,
HK2, HLA-E, HLTF, HM13, HMBOX1, HMBS, HMCES, HMG20A, HMG20B, HMGA1, HMGB1, HMGB2, HMGCR, HMGCS1, HMGN1, HMGN2, HMGXB3, HMGXB4, HMMR, HMOX2, HMX3, HNRNPA1, HNRNPA2B1, HNRNPA3, HNRNPAB,
HNRNPC, HNRNPD, HNRNPDL, HNRNPF, HNRNPH1, HNRNPH3, HNRNPK, HNRNPL, HNRNPLL, HNRNPM, HNRNPR, HNRNPU, HNRNPUL1, HNRNPUL2, HNRNPUL2-BSCL2, HOMEZ, HOOK2, HOXB2, HOXB3, HOXB4, HOXB7, HOXB9, HP1BP3, HPCAL1, HPS1,
HPS4, HROB, HSD17B11, HSF2, HSF4, HSP90AA1, HSP90B1, HSPA14, HSPA4, HSPA5, HSPA8, HSPA9, HSPB1, HSPD1, HSPG2, HTRA2, HTT, HUWE1, HYCC2, HYOU1, HYPK, IARS1, IBTK, ICAM2, ICAM5,
ICE1, ICMT, ID1, ID2, ID3, IDH1, IDH2, IDH3B, IDH3G, IDI1, IFI27L1, IFITM1, IFITM3, IFNGR1, IFNGR2, IFRD1, IFRD2, IGF2, IGF2BP1, IGF2BP2, IGF2BP3, IGF2R, IGFL2-AS1, IGHMBP2, IK,
IKBKG, IKZF1, IKZF5, IL17RA, IL17RC, IL40, IL6ST, ILF2, ILF3, ILK, ILKAP, ILRUN, IMMP2L, IMMT, IMP4, IMPDH1, IMPDH2, INCENP, INF2, INMT-MINDY4, INO80, INO80E, INPP4A, INPP5B, INPP5E,
INPPL1, INSIG1, INTS1, INTS10, INTS11, INTS13, INTS15, INTS3, INTS4, INTS6, INTS7, INTS8, INTS9, INTU, INVS, IPO11, IPO5, IPO7, IPO9, IQCB1, IQGAP1, IQGAP3, IQSEC1, IQSEC2, IRAK1,
IRF1, IRF2BP2, IRF3, IRF9, ISG20L2, ISL2, ISOC2, IST1, ISYNA1, ITCH, ITFG2, ITGA2B, ITGA5, ITGB1, ITPA, ITPR3, ITPRID2, IWS1, JADE1, JAG2, JAK2, JARID2, JMJD1C, JMJD4, JMJD6,
JMJD7, JMJD7-PLA2G4B, JMJD8, JPT1, JPT2, JTB, JUP, KANSL1, KANSL2, KANSL3, KARS1, KAT2A, KAT5, KAT6A, KAT7, KAT8, KATNB1, KAZN-AS1, KCNC3, KCNH2, KCNIP2, KCNK5, KCNN4, KCNQ4, KCTD2,
KCTD20, KDELR1, KDELR2, KDM1A, KDM1B, KDM2A, KDM2B, KDM3A, KDM3B, KDM4A, KDM4B, KDM5B, KDM5C, KDM6A, KDM6B, KEAP1, KEL, KHDC4, KHDRBS1, KHNYN, KHSRP, KIAA0232, KIAA0319L, KIAA0513, KIAA1191,
KIAA2013, KIDINS220, KIF13A, KIF14, KIF15, KIF18A, KIF18B, KIF1C, KIF20A, KIF22, KIF23, KIF2A, KIF2C, KIF4A, KIF5A, KIF5B, KIFC1, KIFC3, KLC1, KLC2, KLF1, KLF10, KLF3, KLF6, KLHDC10,
KLHDC3, KLHDC4, KLHDC8B, KLHL15, KLHL17, KLHL20, KLHL21, KLHL22, KLHL26, KMT2A, KMT2B, KMT2C, KMT2D, KMT2E, KMT5A, KMT5B, KMT5C, KNL1, KNSTRN, KNTC1, KPNA2, KPNA4, KPNA6, KPNB1, KRABD3,
KRR1, KRT18, KRT19, KRT8, KRTCAP2, KSR1, KXD1, KYAT1, L3HYPDH, L3MBTL1, L3MBTL2, LAGE3, LAMA5, LAMB1, LAMTOR1, LAMTOR3, LAMTOR4, LAMTOR5, LAPTM4A, LAPTM5, LARP1, LARP1B, LARP4, LARP4B, LARS1,
LARS2, LAS1L, LASP1, LATS1, LBHD1, LBR, LCOR, LCP1, LCP2, LDB1, LDHA, LDLR, LDLRAP1, LDOC1, LEF1, LEMD2, LENG8, LENG8-AS1, LEPR, LEPROT, LETM1, LETMD1, LGALS8, LIG1, LIG3,
LILRP1, LIMK1, LIMK2, LIN7B, LIN9, LINC00115, LINC00668, LINC01029, LINC01089, LINC01203, LINC01287, LINC01572, LINC01610, LINC02506, LINC02754, LINC02985, LLGL1, LLGL2, LMAN1, LMAN2, LMBR1, LMBR1L, LMF2, LMLN, LMNA,
LMNB1, LMNB2, LMO2, LMTK3, LNPK, LNX2BP, LONP1, LPCAT1, LPCAT4, LPIN1, LPIN2, LPIN3, LRBA, LRCH3, LRCH4, LRFN1, LRIF1, LRIG2, LRP10, LRP2BP, LRP5, LRP5L, LRP8, LRPPRC, LRRC40,
LRRC41, LRRC45, LRRC47, LRRC57, LRRC59, LRRC61, LRSAM1, LRWD1, LSM12, LSM14A, LSM14B, LSM2, LSM3, LSM4, LSM7, LSM8, LSR, LSS, LTAP1, LTBP3, LTBP4, LTBR, LTN1, LTO1, LTV1,
LUC7L, LUC7L2, LUC7L3, LYAR, LYL1, LYN, LYPLA1, LYPLA2, LYSMD3, LZTR1, LZTS2, M6PR, MACF1, MACO1, MACROH2A1, MAD1L1, MAD2L1, MAD2L1BP, MAD2L2, MADD, MAEA, MAFA-AS1, MAGEA3, MAGEB17-AS1, MAGEC1,
MAGI3, MALSU1, MAN1A1, MAN2A2, MAN2B1, MAN2C1, MANF, MAP1S, MAP2K1, MAP2K2, MAP2K7, MAP3K11, MAP3K14, MAP3K4, MAP3K5, MAP3K7, MAP3K8, MAP4, MAP4K2, MAP4K3, MAP4K4, MAP4K5, MAP7D1, MAPK1, MAPK11,
MAPK12, MAPK14, MAPK1IP1L, MAPK3, MAPK6, MAPK8IP3, MAPKAPK2, MAPRE1, MAPRE3, MARCHF3, MARCHF6, MARCHF7, MARCHF8, MARCHF9, MARK2, MARK3, MARS1, MAST1, MAST2, MAST3, MASTL, MAT2A, MAT2B, MATCAP1, MATK,
MATN1-AS1, MATR3, MAU2, MAVS, MAX, MAZ, MBD1, MBD3, MBD4, MBD6, MBNL1, MBNL2, MBOAT1, MBOAT2, MBOAT7, MBTD1, MBTPS1, MCAM, MCL1, MCM10, MCM2, MCM3, MCM3AP, MCM4, MCM5,
MCM6, MCM7, MCRIP2, MCRS1, MCTS2, MCUR1, MDC1, MDH1, MDH2, MDK, MDM2, MDN1, MEAF6, MECR, MED1, MED10, MED12, MED13, MED13L, MED14, MED15, MED16, MED17, MED23, MED24,
MED25, MED28, MED8, MEF2D, MEGF8, MEIOB, MEIS2, MELK, MELTF-AS1, MEN1, METAP1, METAP2, METRN, METTL15, METTL17, METTL22, METTL25B, METTL26, METTL3, METTL9, MEX3A, MEX3B, MFGE8, MFN2, MFSD12,
MFSD2B, MGAT4B, MGME1, MGRN1, MHENCR, MIA-RAB4B, MIA3, MIB1, MIB2, MICA, MICAL1, MICAL3, MICALL2, MICOS13, MID1IP1, MIDEAS, MIDN, MIER1, MIER2, MIGA2, MIIP, MINDY2, MINDY4, MINK1, MIR1257,
MIR17HG, MIR223HG, MIR29B2CHG, MIR3064, MIR3667HG, MIR3916, MIR3936HG, MIR4639, MIR4732, MIR4750, MIR4761, MIR5010, MIR5582, MIR611, MIR636, MIR6513, MIR6719, MIR6739, MIR6763, MIR6767, MIR6779, MIR6789, MIR6805, MIR6808, MIR6815,
MIR6820, MIR6832, MIR6840, MIR6846, MIR6847, MIR6875, MIR6883, MIR7107, MIR761, MIRLET7A1HG, MITD1, MKI67, MKLN1, MKNK1, MKNK2, MKRN1, MKRN2, MKS1, MLEC, MLF2, MLH1, MLKL, MLLT1, MLLT10, MLLT6,
MLST8, MLX, MLXIP, MLXIPL, MMAB, MMADHC, MMP17, MMS19, MMS22L, MND1, MNMIP1, MNT, MOB1A, MOB1B, MOCOS, MOGS, MOK, MON1B, MON2, MORC3, MORF4L1, MOV10, MPC1, MPC2, MPDU1,
MPG, MPHOSPH10, MPHOSPH9, MPI, MPP1, MPP3, MPRIP, MPZL1, MRC2, MRE11, MRI1, MRM3, MROH1, MROH7-TTC4, MRPL10, MRPL12, MRPL14, MRPL16, MRPL17, MRPL2, MRPL20, MRPL21, MRPL27, MRPL28, MRPL32,
MRPL33, MRPL34, MRPL37, MRPL38, MRPL4, MRPL40, MRPL42, MRPL43, MRPL46, MRPL55, MRPL58, MRPS15, MRPS16, MRPS17, MRPS18A, MRPS18B, MRPS18C, MRPS2, MRPS21, MRPS25, MRPS26, MRPS27, MRPS30, MRPS34, MRPS35,
MRPS5, MRPS7, MRPS9, MRRF, MRS2, MRTO4, MSANTD3, MSANTD3-TMEFF1, MSANTD7, MSH5, MSH5-SAPCD1, MSH6, MSI2, MSL1, MSL3, MSMO1, MSN, MSRB1, MT2A, MTA1, MTA2, MTBP, MTCH1, MTCH2, MTCL1,
MTCL2, MTERF1, MTERF2, MTF2, MTFR1L, MTG1, MTG2, MTHFD1, MTHFD1L, MTHFD2, MTHFR, MTIF3, MTLN, MTMR12, MTMR14, MTMR4, MTO1, MTOR, MTR, MTREX, MTRF1L, MTRR, MTSS2, MTX1, MTX2,
MUC20-OT1, MUL1, MUS81, MVB12A, MVD, MVK, MVP, MXD1, MXD3, MXD4, MXRA8, MYB, MYBBP1A, MYBL2, MYC, MYCBP, MYD88, MYDGF, MYH10, MYH9, MYL12A, MYL4, MYL6, MYL6B, MYLIP

RNA-binding protein and cell line: AQR K562
